# hsa-miR-1245a

Organism: Homo sapiens
Source: Harmonizome dataset MiRTarBase microRNA Targets
Set type: microRNA
Association: target gene-microRNA associations from low-throughput or high-throughput microRNA targeting studies
Measurement: association by data aggregation

microRNA 1245a. microRNAs (miRNAs) are short (20-24 nt) non-coding RNAs that are involved in post-transcriptional regulation of gene expression in multicellular organisms by affecting both the stability and translation of mRNAs. miRNAs are transcribed by RNA polymerase II as part of capped and polyadenylated primary transcripts (pri-miRNAs) that can be either protein-coding or non-coding. The primary transcript is cleaved by the Drosha ribonuclease III enzyme to produce an approximately 70-nt stem-loop precursor miRNA (pre-miRNA), which is further cleaved by the cytoplasmic Dicer ribonuclease to generate the mature miRNA and antisense miRNA star (miRNA*) products. The mature miRNA is incorporated into a RNA-induced silencing complex (RISC), which recognizes target mRNAs through imperfect base pairing with the miRNA and most commonly results in translational inhibition or destabilization of the target mRNA. The RefSeq represents the predicted microRNA stem-loop. [provided by RefSeq, Sep 2009] (NCBI Entrez Gene Database, 100302219)

Genes (1):
- BRCA2 (BRCA2 DNA repair associated)

Link: http://mirtarbase.mbc.nctu.edu.tw/php/detail.php?mirtid=MIRT006574
